Organism: Xenopus laevis
Source: Alliance of Genome Resources disease annotations
Evidence codes: IEA electronic annotation

Associated genes (61):
- abo.2.L (ABO, alpha 1-3-N-acetylgalactosaminyltransferase and alpha 1-3-galactosyltransferase gene 2 L homeolog): implicated via orthology, IEA based on ABO (Hsa)
- abo.3.L (ABO, alpha 1-3-N-acetylgalactosaminyltransferase and alpha 1-3-galactosyltransferase gene 3 L homeolog): implicated via orthology, IEA based on ABO (Hsa)
- abo.4.L (ABO, alpha 1-3-N-acetylgalactosaminyltransferase and alpha 1-3-galactosyltransferase gene 4 L homeolog): implicated via orthology, IEA based on ABO (Hsa)
- abop.L: implicated via orthology, IEA based on ABO (Hsa)
- ace.L (angiotensin I converting enzyme L homeolog): implicated via orthology, IEA based on ACE (Hsa)
- alb.L (albumin L homeolog): marker via orthology, IEA based on ALB (Hsa)
- alb.S (albumin S homeolog): marker via orthology, IEA based on ALB (Hsa)
- c5.L (complement C5 L homeolog): implicated via orthology, IEA based on C5 (Hsa)
- calcb.L (calcitonin-related polypeptide beta L homeolog): marker via orthology, IEA based on CALCA (Hsa)
- calcb.S (calcitonin-related polypeptide beta S homeolog): marker via orthology, IEA based on CALCA (Hsa)
- ccr7.L (C-C motif chemokine receptor 7 L homeolog): marker via orthology, IEA based on CCR7 (Hsa)
- ccr7.S (C-C motif chemokine receptor 7 S homeolog): marker via orthology, IEA based on CCR7 (Hsa)
- crp.2.L (C-reactive protein, pentraxin-related, gene 2 L homeolog): marker via orthology, IEA based on CRP (Hsa)
- crp.2.S (C-reactive protein, pentraxin-related, gene 2 S homeolog): marker via orthology, IEA based on CRP (Hsa)
- crp.4.L (C-reactive protein, pentraxin-related, gene 4 L homeolog): marker via orthology, IEA based on CRP (Hsa)
- crp.L (C-reactive protein, pentraxin-related L homeolog): marker via orthology, IEA based on CRP (Hsa)
- cxcl9.S (C-X-C motif chemokine ligand 9 S homeolog): marker via orthology, IEA based on CXCL9 (Hsa)
- cyp1a1.L (cytochrome P450 family 1 subfamily A member 1 L homeolog): implicated via orthology, IEA based on CYP1A1 (Hsa)
- cyp1a1.S (cytochrome P450 family 1 subfamily A member 1 S homeolog): implicated via orthology, IEA based on CYP1A1 (Hsa)
- cyp2k4.4.L (cytochrome P450 family 2 subfamily k member 4 gene 4 L homeolog): implicated via orthology, IEA based on CYP2E1 (Hsa)
- edn1.L (endothelin 1 L homeolog): marker via orthology, IEA based on EDN1 (Hsa)
- edn1.S (endothelin 1 S homeolog): marker via orthology, IEA based on EDN1 (Hsa)
- f3.L (coagulation factor III (thromboplastin, tissue factor) L homeolog): marker via orthology, IEA based on F3 (Hsa)
- f3.S (coagulation factor III (thromboplastin, tissue factor) S homeolog): marker via orthology, IEA based on F3 (Hsa)
- fto.L (FTO alpha-ketoglutarate dependent dioxygenase L homeolog): implicated via orthology, IEA based on FTO (Hsa)
- gc.S (group-specific component (vitamin D binding protein) S homeolog): marker via orthology, IEA based on GC (Hsa)
- grp.L (gastrin releasing peptide L homeolog): marker via orthology, IEA based on GRP (Hsa)
- grp.S (gastrin releasing peptide S homeolog): marker via orthology, IEA based on GRP (Hsa)
- hmox1.L (heme oxygenase 1 L homeolog): implicated via orthology, IEA based on HMOX1 (Hsa)
- hmox1.S (heme oxygenase 1 S homeolog): implicated via orthology, IEA based on HMOX1 (Hsa)
- il10.L (interleukin 10 L homeolog): marker via orthology, IEA based on IL10 (Hsa)
- il10.S (interleukin 10 S homeolog): marker via orthology, IEA based on IL10 (Hsa)
- il13ra2.L (interleukin 13 receptor subunit alpha 2 L homeolog): marker via orthology, IEA based on IL13RA2 (Hsa)
- il13ra2.S (interleukin 13 receptor subunit alpha 2 S homeolog): marker via orthology, IEA based on IL13RA2 (Hsa)
- il18.L (interleukin 18 gene 1 L homeolog): marker via orthology, IEA based on IL18 (Hsa)
- il18.S (interleukin 18 gene 1 S homeolog): marker via orthology, IEA based on IL18 (Hsa)
- il1b.L (interleukin 1 beta L homeolog): marker via orthology, IEA based on IL1B (Hsa)
- il1b.S (interleukin 1 beta S homeolog): marker via orthology, IEA based on IL1B (Hsa)
- il6.L (interleukin 6 L homeolog): marker via orthology, IEA based on IL6 (Hsa)
- il6.S (interleukin 6 S homeolog): marker via orthology, IEA based on IL6 (Hsa)
- irf5.L (interferon regulatory factor 5 L homeolog): marker via orthology, IEA based on IRF5 (Hsa)
- irf5.S (interferon regulatory factor 5 S homeolog): marker via orthology, IEA based on IRF5 (Hsa)
- mbl2.L (mannose binding lectin 2 L homeolog): marker via orthology, IEA based on MBL2 (Hsa)
- mif.L (macrophage migration inhibitory factor L homeolog): implicated via orthology, IEA based on MIF (Hsa)
- nfkbia.L (NFKB inhibitor alpha L homeolog): implicated via orthology, IEA based on NFKBIA (Hsa)
- nfkbia.S (NFKB inhibitor alpha S homeolog): implicated via orthology, IEA based on NFKBIA (Hsa)
- serpine1.L (serpin peptidase inhibitor, clade E (nexin, plasminogen activator inhibitor type 1), member 1 L homeolog): implicated via orthology, IEA based on SERPINE1 (Hsa) | marker via orthology, IEA based on SERPINE1 (Hsa)
- serpine1.S (serpin peptidase inhibitor, clade E (nexin, plasminogen activator inhibitor type 1), member 1 S homeolog): implicated via orthology, IEA based on SERPINE1 (Hsa) | marker via orthology, IEA based on SERPINE1 (Hsa)
- sftpa1.L (surfactant protein A1 L homeolog): marker via orthology, IEA based on SFTPA1 (Hsa)
- sftpb.L (surfactant, pulmonary-associated protein B L homeolog): implicated via orthology, IEA based on SFTPB (Hsa)
- sftpb.S (surfactant, pulmonary-associated protein B S homeolog): implicated via orthology, IEA based on SFTPB (Hsa)
- sod3.L (superoxide dismutase 3 L homeolog): implicated via orthology, IEA based on SOD3 (Hsa)
- sod3.S (superoxide dismutase 3 S homeolog): implicated via orthology, IEA based on SOD3 (Hsa)
- tgfb1.L (transforming growth factor beta 1 L homeolog): marker via orthology, IEA based on TGFB1 (Hsa)
- tgfb1.S (transforming growth factor beta 1 S homeolog): marker via orthology, IEA based on TGFB1 (Hsa)
- tmem18.L (transmembrane protein 18 L homeolog): implicated via orthology, IEA based on TMEM18 (Hsa)
- tmem18.S (transmembrane protein 18 S homeolog): implicated via orthology, IEA based on TMEM18 (Hsa)
- tnc.L (tenascin C L homeolog): marker via orthology, IEA based on TNC (Hsa)
- tnc.S (tenascin C S homeolog): marker via orthology, IEA based on TNC (Hsa)
- vdr.L (vitamin D receptor L homeolog): implicated via orthology, IEA based on VDR (Hsa)
- vdr.S (vitamin D receptor S homeolog): implicated via orthology, IEA based on VDR (Hsa)

Further genes annotated to more specific terms (25):
ccl5.L mtor.L mmp9.2.S tnf.S tnfrsf1a.L mmp9.2.L ada.S c3.L galc.L tnfrsf1a.S ccl5.S ctss.S ada.L tlr9.L mpo.S c3.S keap1.L csf3.L keap1.S mmp9.S tnf.L ada.2.S mpo.L ctss.L csf3.S

Disease: pneumonia
A lung disease that involves lung parenchyma or alveolar inflammation and abnormal alveolar filling with fluid (consolidation and exudation). It results from a variety of causes including infection with bacteria, viruses, fungi or parasites, and chemical or physical injury to the lungs. It is accompanied by fever, chills, cough, and difficulty in breathing.
Identifier: DOID:552
Synonyms: acute pneumonia; Experimental Lung Inflammation; experimental lung inflammations; Lobar Pneumonia; Lobar Pneumonias; Lung Inflammation
Parent terms: is a lung disease; is a Inflammation; is a Respiratory Tract Infections
Child terms with annotated genes: viral pneumonia (1); bronchopneumonia (3); idiopathic interstitial pneumonia (7); bacterial pneumonia (25)
